# Exo endo phos

Organism: Saccharomyces cerevisiae
Source: YeastEnrichr library Pfam Domains 2019
Set type: genes whose proteins contain a domain or belong to a family

Genes (10):
- APN2 (DNA-(apurinic or apyrimidinic site) lyase APN2)
- CCR4 (CCR4-NOT core exoribonuclease subunit CCR4)
- INP51 (phosphoinositide 5-phosphatase INP51)
- INP52 (phosphatidylinositol-3-/phosphoinositide 5-phosphatase INP52)
- INP53 (phosphatidylinositol-3-/phosphoinositide 5-phosphatase INP53)
- INP54 (phosphoinositide 5-phosphatase INP54)
- ISC1 (inositol phosphosphingolipid phospholipase)
- NGL1 (RNA exonuclease)
- NGL2 (RNA exonuclease)
- NGL3 (3'-5' poly(A) RNA exonuclease)
